prop1
Homo sapiens, Harmonizome dataset GeneRIF Biological Term Annotations

PROP paired-like homeobox 1. This gene encodes a paired-like homeodomain transcription factor in the developing pituitary gland. Expression occurs prior to and is required for expression of pou domain transcription factor 1, which is responsible for pituitary development and hormone expression. Mutations in this gene have been associated with combined pituitary hormone deficiency-2 as well as deficiencies in luteinizing hormone, follicle-stimulating hormone, growth hormone, prolactin, and thyroid-stimulating hormone. [provided by RefSeq, Sep 2011] (NCBI Entrez Gene Database, 5626)

Set type: biological term
Association: gene-biological term associations from literature-supported statements describing functions of genes
Measurement: association by literature curation

Genes (8):
CTNNB1 HESX1 TLE3 MIR150 PROP1 POU1F1 TLE5 TLE1
